infant
Homo sapiens, Harmonizome dataset GeneRIF Biological Term Annotations

Set type: biological term
Association: gene-biological term associations from literature-supported statements describing functions of genes
Measurement: association by literature curation

Genes (143):
KCNJ11, ENPP1, MLLT10, MNX1, FOS, NTRK2, SEPTIN6, CAV3, AMY1A, DKC1, IL17A, SCN1A, APOB, IL6R, ATP6V0A4, G6PC2, NR3C1, MAP2, BDNF, MMP9, SOX9, CYP2D6, AHR, S100A9, OXT,
SLC9A3, ITGB3, CYP1A1, IL1A, PEMT, COL1A2, HTR2A, NR0B1, MIR16-1, TH, LEP, POMT1, IGF2, SNTA1, CBL, ARG1, PHOX2B, TLR4, ITLN1, GFAP, G6PD, IL6, IL1B, HSPD1, SCN3B,
GCG, FEV, ERBB4, FOXP3, SLC6A4, ANKK1, SLC19A1, MIR182, CDKN1B, ACP1, SCN4B, GHRL, MAP1LC3A, ADIPOQ, IL2, GSTM1, AFF3, SMN1, PEG3, ABCA3, DRD4, NFKBIA, IGFBP3, KCNH2, ARX,
KCNQ1, KRAS, KCND3, EPHX1, TPH2, MOCS2, NRAS, IGFBP1, MAOA, TAFAZZIN, ENPP2, CCL3, VEGFA, AFF1, CD4, RBP4, ATP2C1, TLR2, CFTR, HP, DRD1, INSR, ADCYAP1, MIR146A, CD14,
MTRR, MME, SULT1A1, AQP9, GAA, VDR, OXTR, NGF, GJB2, ATP6V0A2, NNMT, H19, S100A8, ACVRL1, IDO1, GPD1L, NOS3, HFE, IL10, GSTT1, KMT2A, ABCB4, PEX6, APOE, DRD2,
TNF, HMGB1, ACADVL, CFH, MECP2, SCGB1A1, ENG, FLT3, CPT1A, HTR1A, GJA1, SCN5A, NQO1, FOXN1, RNASE3, IGF1, MTHFR, IGFBP2
